Multidrug resistance protein 1 (ABCB1)
Therapeutic Target Database, clinical trial target

Gene: ABCB1
Synonyms: PGY1; P-glycoprotein 1; P-gp; Pgp; MDR1; CD243 antigen; CD243; ATP-binding cassette sub-family B member 1
Class: ABC transporter
EC number: EC 7.6.2.2
Function: Energy-dependent efflux pump responsible for decreased drug accumulation in multidrug-resistant cells.

Drugs by highest clinical status
Phase 1: EDP-322 (inhibitor); W-198 (modulator)
Discontinued in Phase 3: CBT-1 (modulator); LY335979 (modulator)
Discontinued in Phase 2: Biricodar (modulator); Tariquidar (modulator); S-9788
Discontinued in Phase 1: XR-9051; Elacridar (inhibitor); ONT-093 (inhibitor)
Investigative: 6-(3,5-dimethoxy-phenyl)-naphthalen-2-ol (inhibitor); [1,1':2',1'']-terphenyl-4,3'',5''-triol (inhibitor); XR-9456 (inhibitor); XR-9504 (inhibitor); XR-9544 (inhibitor); 4,3'',5''-trimethoxy-[1,1':2',1'']-terphenyl (inhibitor); XR-9577 (inhibitor); TRISMETHOXYRESVERATROL (inhibitor)
